# Anteromedial visual area

Organism: Mus musculus
Source: Enrichr library Allen Brain Atlas
Set type: genes expressed above or below the brain average in a brain structure
Resource: http://www.brain-map.org/

Up-regulated or higher (301):
Tbc1d30, Cd2bp2, Il17ra, Nhej1, Sirt6, Asf1a, Opn1sw, Dusp6, KIAA1107, Dusp3, Sec11a, Hmgcr, Zic4, Osbpl10, Egr2, Dhh, Zfp281, Ankrd34a, Or2ag1, Smchd1, Gadd45b, Pak6, Tgm4, Rxrg, Fgf8,
Zbtb45, Nfix, Jsrp1, Cer1, KIAA1462, Plekha4, Birc7, Dvl2, Arl16, Mybl1, Atpaf2, Gpa33, Lratd2, Septin1, Nherf4, Klrg2, Elovl2, Ppid, C2ORF80, Syt8, Pomgnt1, Bpifb2, Gins2, Engase, Akap7,
S1pr4, Nr0b1, Ppp1r3f, Cux2, Kcna6, Dctn6, Per1, Smpd1, Nectin3, Kif2c, Hoxc12, CXORF56, Arhgap32, Tg, REG1B, Cd300ld, Il17a, Fzd1, Arl4d, Frmd6, Nemp1, Pcsk5, Sox18, Cdh19, Arl13b,
Tgfbr1, Slc14a2, Pik3cg, Ube2i, Spats2l, Ncoa5, Rpe65, LOC102723903, Fosb, Egr1, Pcsk1, Upk2, Vsig4, Pcdhb4, Atp12a, Tiparp, Mylk3, Gpr33, C2ORF70, Trib1, Slc27a5, Ccdc159, Slc39a8, Net1, Fadd,
Ppat, CLEC18B, Nectin1, Kcne3, Plpp2, Insm2, Clock, Sypl2, Tacr2, Fzd9, Vps13a, Kcnh3, Cggbp1, Nup160, Pdzrn3, Fbxl12, Ier5, Ibsp, Diaph3, Fpgt, Ulk3, Slc9a9, Etv2, Mapk4, Abraxas1,
Nlk, Srd5a2, Tsga10ip, Iqcf5, Zdhhc16, Dcc, LOC100129924, Kcnq5, Lingo2, Ccdc90b, Mrps34, Gipc1, Bcor, Cd209b, Rgs9bp, Raph1, Dcbld2, Cnot3, Psmc3ip, Wdr83, Egr3, Gmeb2, Dtwd1, Tmem132d, Stard8,
Bmpr1b, Sack1f, Hhipl1, Antxr2, Ltk, Susd4, ZNF334, Lamc2, Camp, Rhbdl2, Rab3d, Arhgap1, Upb1, Tnrc18, Cdkn1a, Zbtb16, Snap29, Tnfrsf19, Sil1, Pak5, Rgmb, Lrrtm2, Rnf213, Slx4, Fgf6,
Exosc10, Kcnb1, Ttbk1, Pknox2, Fbxo41, Dio2, Hrh1, Sh2b2, Cckbr, Camk1g, Mical2, Egln1, R3hdm2, Bcl2l14, Smtnl1, Nop2, Wnt10a, Glt8d2, Dscc1, Sfxn3, Dtl, Stk40, Scarf1, Satb2, Nr4a3,
Irs2, Calhm2, Tyrp1, Doc2a, Adnp2, Trim54, Jpt2, Krt79, Myl4, Casp8, Tra2a, Gsc2, Septin8, Dach2, Rbm6, C17ORF53, Igsf9b, Ldb2, Hkdc1, Mertk, Cyb5r2, Susd5, Vil1, Sox17, Hoxb4,
Esyt3, Gca, Sgsm1, Smpdl3b, Prr3, Ccn3, Ttc21b, Abhd14a, Zfp74, Ccnt1, Il18r1, Prag1, Dusp14, Cfap251, Dync2i1, Cd3g, Rab11fip4, Pim3, Nr4a1, Nmd3, Ubtd2, Ccn1, Tnnc1, Spata2, Tmem82,
Mmgt1, Fos, Pign, Pigh, Prex1, Unc45a, Rdm1, Cdh12, Lsm6, Neurog1, Sidt2, Hrh2, Ttll11, Ptgs2, Ttc13, Procr, KIAA1244, Cln6, TAS2R40, Fhip1b, Ticam2, Spag5, C9ORF116, Sgk2, Smyd5,
Flad1, Zscan5b, Adrb1, Fst, Gipc2, Efna5, Fgf5, Cbr3, Pqbp1, Rundc1, Dact2, Rhoc, Lipg, Slc46a1, Baz1a, Hes5, Nptx2, L3mbtl4, Popdc2, Ptpn23, Ptges3l, Zfp771, Nlrp2, Trdmt1, Igfbp4,
H1f6

Down-regulated or lower (300):
Aaas, Abcd4, Abhd3, Acaa2, Ache, Adam28, Adam30, Adamts12, Adamts5, Akap8, Akr1b10, Akr1d1, Aldoc, Als2, Ampd3, Amy2b, Ankrd22, Apom, Aqp4, Arhgef10, Arhgef16, Arl2, Asb15, Asnsd1, Atg4a,
Atp1a2, B3galt5, Bbox1, Bcl3, Bicc1, Bnipl, C16ORF62, C17ORF74, C19ORF24, C1ORF189, C1ORF53, C1ORF74, C2cd2, C4ORF26, C4ORF33, C8ORF37, C9ORF64, C9ORF85, Ca14, Ca2, Cab39l, Calb2, Calr3, Capza1, Capza3,
Catsper3, Cav1, Ccdc116, Ccl28, Cd69, Cd74, Cdh5, Cdk18, Cdrt4, Chek1, Chst2, Cldn9, Clhc1, Clvs2, Cmtm5, Cndp1, Cnn1, Col11a1, Col5a2, Ctnna3, Ctxn2, CYP2J2, D2hgdh, Daam2, Dbi,
Dcbld1, Dck, Dennd5a, Dgka, Dgkq, Dhrs7, Dlk1, Dnaja4, Dnajc1, Dpysl3, Drd5, Dus4l, Edem1, Efemp1, Ehd2, Elmo3, Elovl5, Entpd2, Entpd5, Etaa1, Fa2h, Fah, Fahd1, Fblim1, Fgd6,
Fgfr1, Frmd4b, Gal, Galnt1, Gfap, Gfra1, Gjb1, Gjc3, Gkap1, Glb1l3, Glo1, Gmds, Gmps, Gpr137, Gpr171, Gpr37, H1f8, Haus8, Hcn3, Hmga1, Hopx, Htr2c, Idh2, Ifit1, Ifrd2,
Ift52, Inpp4b, Irf1, Isyna1, Itga10, Itga2b, Itpk1, Jmjd8, Kank4, Katna1, Kcne4, Kcnj13, Kcnk7, Kctd21, Kctd9, Kdelr2, Krt17, Krtcap2, Lamb2, Lgals8, Lhfpl3, LOC730159, Lrrc46, Lrrc63, Lrsam1,
Lss, Lyzl1, Ebf3, Mdc1, Me2, Mgarp, Mip, Mmp9, Mmut, Mpnd, Mrm2, Mrps28, Ms4a13, Mvk, Mylk, Myo3b, Nde1, Ndufaf1, Nhs, Nmb, Npc1, Nrap, Olfml1, Oprm1, Or11h6,
Or4c3, Or4m1, P2ry1, P2ry10, P4ha2, Parva, Pbx3, Pcgf1, Pdgfrb, Pdik1l, Peli2, Pigf, Pgm1, Phox2a, Pigp, Pigv, Pkd2l2, Pla2g6, Plaat5, Plekhh1, Plekhn1, Plk3, Pnpla2, Pnpla6, Polr3e,
Pou2f1, Ppcs, Ppih, Ppm1n, Prelid3b, Prkdc, Ptgr2, Qdpr, Qki, Qprt, Rasgrp3, Rc3h1, Rcsd1, Rec8, Ret, Rfk, Rftn1, Rfxank, Rgs3, Rhbdf2, Rida, Rimkla, Riok1, Rnf151, Rpl18a,
Rpl30, Rps12, Rrad, S100a16, Samhd1, Scarb1, Sec24d, Sec31b, Selenop, Sema3d, Septin4, SERPINB1, Sgpp1, Slbp, Slc16a4, Slc16a9, Slc17a6, Slc25a24, Slc26a11, Slc26a2, Slc33a1, Slc39a12, Slc41a3, Slc4a2, Slc4a4,
Slc5a3, Slc6a11, Slc6a13, Slc6a9, Slc8a3, Slfnl1, Smoc1, Snx20, Sox13, Sox5, Sparc, Spats1, Srbd1, Srebf1, Ssr1, St8sia1, Tas1r2, Tbc1d4, Tbxas1, Me1, Tlr8, Tm7sf3, Tmem186, Tmem205, Tmem38b,
Tmem53, Tmem63a, Tmpo, Tmprss12, Tnk1, Tnni1, Top3b, Tppp3, Traf3ip2, Tram2, Tslp, Tspan4, Twsg1, Txndc5, Ugt2b5, Usp54, Vit, Vps50, Zbtb20, Zfp423, Zfp474, Zfp618, Zfp687, Zng1, Zup1
